Organism: Mus musculus
Source: Alliance of Genome Resources disease annotations
Evidence codes: IEA electronic annotation

Associated genes (1):
- Brf1 (BRF1, RNA polymerase III transcription initiation factor 90 kDa subunit): implicated via orthology, IEA based on BRF1 (Hsa), BRF1 (Sce)

Disease: cerebellofaciodental syndrome
A syndrome that is characterized by delayed development, intellectual disability, abnormal facial and dental findings, and cerebellar hypoplasia and that has material basis in homozygous or compound heterozygous mutation in the BRF1 gene on chromosome 14q32.
Identifier: DOID:0080898
Synonyms: BRF1-RELATED CONDITION; cerebellar-facial-dental syndrome; CFDS
Parent terms: is a autosomal recessive disease; is a cerebellar ataxia; is a intellectual disability; is a tooth disease; is a syndrome; is a Facies; is a Developmental Disabilities
